# T-cell immunodeficiency, congenital alopecia, and nail dystrophy

Organism: Drosophila melanogaster
Source: Alliance of Genome Resources disease annotations
Evidence codes: IEA electronic annotation

A severe combined immunodeficiency characterized by congenital alopecia, severe T-cell immunodeficiency, and ridging, pitting or curving of all nails that has material basis in homozygous mutation in the FOXN1 gene on chromosome 17q11-q12.

Associated genes (1):
- jumu (jumeau): implicated via orthology, IEA based on FOXN1 (Hsa), Foxn1 (Mmu)

Identifier: DOID:0060769
Synonyms: alymphoid cystic thymic dysgenesis; congenital alopecia and nail dystrophy associated with severe functional T-cell immunodeficiency; Pignata Guarino syndrome; severe T-cell immunodeficiency-congenital alopecia-nail dystrophy syndrome; winged helix deficiency
Parent terms: is a autosomal recessive disease; is a physical disorder; is a nail disease; is a severe combined immunodeficiency; is a alopecia
